Organism: Danio rerio
Source: Gene Ontology annotations
Aspect: biological process
Evidence codes: IEA electronic annotation

Genes annotated directly (1):
- mavs (mitochondrial antiviral signaling protein): involved in, IEA

GO term: regulation of peroxisome organization
Any process that modulates the frequency, rate or extent of peroxisome organization.
Identifier: GO:1900063
Synonyms: regulation of peroxisome organisation
Parent terms: is a regulation of organelle organization
Regulates: regulates peroxisome organization
